GO term: serine-type carboxypeptidase activity
Species: Gallus gallus
Database: Gene Ontology annotations
Description: Catalysis of the hydrolysis of a single C-terminal amino acid residue from the C-terminus of a polypeptide chain by a catalytic mechanism that involves a catalytic triad consisting of a serine nucleophile that is activated by a proton relay involving an acidic residue (e.g. aspartate or glutamate) and a basic residue (usually histidine).
Identifier: GO:0004185
Synonyms: serine carboxypeptidase activity
Parent terms: is a carboxypeptidase activity; is a serine-type exopeptidase activity
Aspect: molecular function
Evidence codes: IBA biological aspect of ancestor; IEA electronic annotation

Genes annotated directly (3):
- SCPEP1 (serine carboxypeptidase 1): enables, IEA; IBA
- PRCP (prolylcarboxypeptidase): enables, IEA
- CTSA (cathepsin A): enables, IEA
